ceramide kinase activity
Rattus norvegicus, Gene Ontology annotations

Catalysis of the reaction: an N-acylsphing-4-enine + ATP = ADP + an N-acylsphing-4-enine 1-phosphate + H+.

Identifier: GO:0001729
Parent terms: is a lipid kinase activity
Aspect: molecular function
Evidence codes: IBA biological aspect of ancestor; IEA electronic annotation; ISO sequence orthology

Genes annotated directly (2):
- Cerk (ceramide kinase): enables, IEA; IBA; ISO
- Agk (acylglycerol kinase): enables, IEA; ISO

Shown not to apply (1):
- Cerkl (CERK like autophagy regulator): enables, ISO
